GMP salvage
Schizosaccharomyces pombe, Gene Ontology annotations

Any process which produces guanosine monophosphate from derivatives of it, without de novo synthesis.

Identifier: GO:0032263
Parent terms: is a GMP biosynthetic process; is a purine ribonucleotide salvage
Aspect: biological process
Evidence codes: EXP inferred from experiment; IBA biological aspect of ancestor; IC inferred by curator; IDA direct assay

Genes annotated directly (2):
- gua2 (GMP synthase Gua2): involved in, IC
- hpt1 (xanthine phosphoribosyltransferase): involved in, IDA PMID:20306; EXP PMID:5123876; IBA
